Organism: Homo sapiens
Source: Gene Ontology annotations
Aspect: biological process
Evidence codes: IBA biological aspect of ancestor; IDA direct assay; IEA electronic annotation; ISS sequence or structural similarity

Genes annotated directly (1):
- MIOX (myo-inositol oxygenase): involved in, IDA PMID:18364358; IEA; ISS; IBA

GO term: inositol catabolic process
The chemical reactions and pathways resulting in the breakdown of inositol, 1,2,3,4,5,6-cyclohexanehexol, a growth factor for animals and microorganisms.
Identifier: GO:0019310
Synonyms: inositol breakdown; inositol catabolism; inositol degradation; vitamin Bh catabolic process; vitamin Bh catabolism
Parent terms: is a inositol metabolic process; is a polyol catabolic process
